microRNA set: PYGO2
Species: Homo sapiens
Database: miEAA, NPInter mature

microRNAs (27):
hsa-miR-18a-3p, hsa-miR-501-3p, hsa-miR-4458, hsa-miR-760, hsa-miR-498-5p, hsa-miR-4291, hsa-miR-3152-3p, hsa-miR-552-3p, hsa-miR-766-3p, hsa-miR-141-3p, hsa-miR-3173-3p, hsa-miR-767-3p, hsa-miR-609, hsa-miR-4290, hsa-miR-1243, hsa-miR-4500, hsa-miR-890, hsa-miR-98-5p, hsa-miR-1207-3p, hsa-miR-1470, hsa-miR-3157-5p, hsa-miR-202-3p, hsa-miR-922, hsa-miR-516b-3p, hsa-miR-940,
hsa-miR-222-3p, hsa-miR-1909-3p
